Organism: Rattus norvegicus
Source: Rat Genome Database disease ontology annotations
Evidence codes: ISO sequence orthology

Genes annotated directly (1):
- Chrne (cholinergic receptor nicotinic epsilon subunit): ISO from OMIM; ISO from ClinVar PMID:22678886

Disease: congenital myasthenic syndrome 4B
A congenital myasthenic syndrome characterized by autosomal recessive inheritance of postsynaptic neuromuscular junction defects, early-onset progressive muscle weakness, and kinetic abnormalities of the AChR channel that has material basis in homozygous or compound heterozygous mutation in the CHRNE gene on chromosome 17p13.
Identifier: DOID:0110677
Synonyms: CMS4B; congenital myasthenic syndrome 4B, fast-channel
Parent terms: is a autosomal recessive disease; is a Congenital Myasthenic Syndrome, Fast-Channel; is a congenital myasthenic syndrome 4
